mononeuropathy
Rattus norvegicus, Rat Genome Database disease ontology annotations

A neuropathy that is characterized by damage to a single nerve, which results in loss of movement, sensation, or other function of that nerve.

Identifier: DOID:1188
Synonyms: mononeuropathies; mononeuropathy multiplex syndrome; mononeuropathy multiplex syndromes
Parent terms: is a peripheral nervous system disease; is a neuropathy
Child terms with annotated genes: mononeuritis (157); Mononeuropathy of the Median Nerve, Mild (1)
Evidence codes: IEP expression pattern

Genes annotated directly (1):
- Gal (galanin and GMAP prepropeptide): IEP PMID:17383023

Further genes annotated to more specific terms (158):
Abcc8, Abcc9, Adrb2, Agt, Akap12, Amigo3, Apoa1, Apoe, Bag1, Bdkrb1, Bdkrb2, Bdnf, Bloc1s2, C3, Ca3, Cacna1d, Cacna1h, Cacna1i, Calca, Capn1, Capn2, Casp12, Casp3, Casp7, Casp8,
Cat, Cav1, Ccl2, Ccl5, Ccr2, Cdkn1b, Cers2, Cnr2, Comp, Crcp, Creb1, Crh, Crlf2, Cx3cr1, Cyp11a1, Cyp17a1, Dbn1, Dnmt3a, Egfr, Elavl4, Erbb2, Erbb3, Erbb4, Fas, Fgfr1,
Fto, Fubp1, Gc, Gch1, Gdnf, Gfra1, Gfra3, Gpx3, Grin1, Grin2b, Gsk3b, Hgf, Hmgb1, Hmox1, Hrh3, Hsd3b1, Hspa1b, Icam1, Il10, Il1b, Il1rn, Il6, Il6r, Jak1, Jam3,
Jun, Kars1, Kcnc4, Kcnj11, Kcnj8, Lamp2, Lrp1, Mag, Map2, Mc4r, Mir182, Mir21, Mir221, Mir222, Mir381, Mir96, Mmp9, Mpz, Mt1a, Mt2, Mt3, Mtor, Myh4, Nefh, Nefl,
Nefm, Nf1, Nfkbia, Ngf, Ngfr, Nlgn2, Nlgn3, Nmnat1, Nos1ap, Npy, Nrg1, Nts, Oprl1, Oprm1, Pcna, Pcsk5, Pdgfra, Pdgfrb, Plat, Plau, Pmp22, Ppargc1a, Ptafr, Ptn, Qars1,
Ran, Ranbp1, Rangap1, Rara, Rarb, Rchy1, Reg3b, Rgma, Rgs3, Rgs4, Rpsa, Runx1, Rxra, Scn10a, Serpine1, Serpinf1, Sh3tc2, Sigmar1, Slc17a7, Slc17a8, Snw1, Sod1, Sox2, Src, Timp3,
Tlr2, Tlr4, Tnf, Tnfrsf1a, Tnfrsf1b, Trpv1, Tslp, Ttr
